Organism: Homo sapiens
Source: GeneSigDB
Tissue: Breast
Study organism: Human
Platform: multiple platforms
Source paper: PMID 19204204, SupplementaryTable91

Genes (472):
COMMD4, H1-2, SLC7A6OS, KRT17, SERINC1, POLR3H, RPS23, CITED2, CYB5A, LIPH, PLSCR1, C11ORF48, LGALS9, THAP11, CLP1, NRG1, SGCE, PLOD1, TNC, AGTR1, HCFC1R1, PON3, KDELR2, PREP, MGST1,
CYFIP2, SERPINH1, CRAT, RABEP1, SLC16A2, MUC1, POLR2C, PPP2CB, SHROOM3, SPG7, HK1, DIDO1, AQP3, JMJD4, MBOAT2, MCCC2, SMAD4, CAMK2N1, RAPGEF3, XBP1, SLC20A2, EPOR, KCTD15, MT1G, GLDC,
LRRFIP1, APBB2, VGLL1, REPS2, RANBP6, SMDT1, C19orf53, HSPBP1, ESR1, CISD1, BTN3A3, ACOX2, POLR3E, ZNF75D, BST2, DSC2, PPM1H, UBE2QL1, ANP32E, CXCL1, STX5, EFNB2, TRPS1, SENP3, MX1,
PTMS, MLLT11, BTG3, FZD6, CTSH, PPIF, FOXC1, H2BC21, SQLE, DUSP4, STEAP2, SDHA, USO1, SLC4A3, CFAP69, PLXNB1, STX7, SCNN1A, BEX3, STK38, ZNF532, BLVRA, PEBP1, NPNT, PAPSS2,
AKR1C1, CFB, ATP6V0B, TAP1, PIEZO1, SAT1, GYG1, TGFBR3, VCL, PPP1R15A, ENPP5, LARP6, KDM4B, PLAAT3, RGL2, TCEA3, PRDX4, KCNK1, ADRA2A, F11R, MTSS1, PIP5K1A, MYOF, ACTG2, DNPH1,
MT1X, BMI1, ARFRP1, CUL1, PIR, RGS5, ANK3, COL6A3, STOM, ALDH3A2, RPL32, TUSC3, PPP6C, RB1CC1, GRIA2, DUSP16, RACK1, INPP4B, EPHX2, GRIA1, BMP4, YPEL3, ELF3, LPCAT2, SORBS2,
HSD17B4, PLAAT4, CCL18, FOXA3, RAB11FIP5, SVEP1, GALNT3, NME4, SHC2, KL, ASAH1, SIAH2, IPPK, FZD7, ACADSB, ENTPD6, NRBF2, SIGMAR1, GNS, STAT6, GSTM3, YBX1, SRSF6, ECHDC2, HSPB8,
TWF1, MTMR6, ARMCX6, ATOX1, MSX2, MYH9, FLT1, DHRS7B, MMP14, ARPC5, PRKACB, FLOT2, ATP6V1G1, ZMIZ1, GLUD1, PEX2, B3GNT5, CDKN2D, MAP2K4, CRABP1, RAB9A, PEMT, RFC3, OS9, RPL27A,
ARL2BP, CNTD1, SEC16A, MED24, SCUBE2, F2R, HOXB5, APOD, YBX3, RAD52, BEX2, NDP, ANXA7, ATOSA, LAMC2, ATP5MC1, CEACAM6, FBP1, DDB1, ACAD11, TFAP2B, GRB7, REEP5, ANKRD27, TCN1,
NQO1, PEA15, MGRN1, RERG, ZFP36L2, PTPRK, MAFG, TP53BP2, LTF, FADD, TFPI2, FOXA1, LAMA5, LOX, PITPNA, SLC5A6, DIP2B, MB, DGUOK, CPA3, UNG, LIG3, FMO5, WWP1, PTPRM,
MST1, CLIP4, ANXA8L1, KRT5, SMARCE1, GSTM2, MPHOSPH6, ST3GAL4, NT5DC2, KAT6A, KDELR3, FABP7, ATP6V1B1, ECE1, CX3CL1, PRSS23, GNPNAT1, CDC123, ANG, CDH1, ERBB2, PLAT, RPL10, APH1B, SNX13,
SPTAN1, KIT, ACSL1, MYO5B, S100P, HMGCS2, NPEPPS, NDUFAF8, CTPS1, CANX, NUDT15, ALCAM, TLK1, CCND1, LMAN2L, FZD8, PDCD4, PCSK1, PIK3R1, ADAM9, MTURN, KDSR, H1-0, GSTM4, ITPRID2,
MRTFB, RSF1, CDC42BPA, PLK2, TCF12, PCSK7, SLC20A1, ABCD3, IGFBP5, IFI6, FAM222B, LAPTM4B, CDK2AP1, IGLL1, SNED1, CNIH4, TMEM268, CA2, RALGPS1, GSTT1, MED13L, MFGE8, ITM2C, NPY1R, CD59,
ADSL, CA11, MCM3, ABLIM1, GABRP, CDH3, NFKBIZ, GARS1, SLC39A6, KRT13, ATP5IF1, BMERB1, MPND, NAIP, S100A11, CHGB, CDK6, STT3A, UBA1, CHI3L2, SEMA3C, WNT5A, TTYH3, APPL2, COX6C,
ITPRIPL2, FGFR4, TRIM29, SELENBP1, DEGS1, FAM110A, C1orf198, ZNF236, POSTN, GSTP1, SLC44A2, TCEAL1, PDGFRA, ARHGAP35, HAPSTR1, GSE1, MGST2, C18ORF21, PNPLA4, C4A, CIT, GPI, PRAME, STK24, MKNK2,
GGH, ID4, AKR7A2, COLEC12, UTP20, GTF2H2, SLC11A2, CBR1, TLE3, ACBD4, CNN3, PLOD2, MAST4, EXT2, CLN5, ACADVL, CCNE1, AGXT, ECHDC1, HSF2, PTP4A2, MPC1, SLC40A1, LRBA, ETFA,
COQ8A, S100A1, AP2S1, ITGB1BP1, FECH, FZD1, NPAS2, CYP2A6, AS3MT, CAPN12, TFAP2C, NLRP2, LAD1, TM9SF2, ACSF2, SLC3A2, TBPL1, PDK3, PAM, JADE2, TMEM65, IGBP1, PTPRN2, ACSS2, S100A10,
EPB41, SLC9A7, PSMB10, DXO, CP, GSTA4, IRS1, MEAF6, LMO7, IGFBP2, QDPR, FMOD, BCAM, EIF4G3, POLR2F, LPGAT1, FKBP11, MRI1, CDC42EP4, CALU, ACER3, FLNB, ADRM1, IGF1R, CCK,
TMSB10, ODF2, HEXIM1, ERI3, COPA, MMP15, HOXB6, EBNA1BP2, KLHL42, FXYD3, SLPI, TFF3, NAT1, AMFR, GALNT10, CDH12, IFRD1, CIB2, SLC49A3, SCRN1, GATA3, VAV3

Signature: Breast_Parker09_500genes_IntrinsicGenes_SorlieAnnot
Supplementary Table 9- Intrinsic List Sorlie2003 Annot
